Organism: Canis lupus familiaris
Source: Gene Ontology annotations
Aspect: biological process
Evidence codes: IEA electronic annotation

Genes annotated directly (3):
- CHMP4C (charged multivesicular body protein 4C): involved in, IEA
- ZFYVE19 (zinc finger FYVE-type containing 19): involved in, IEA
- VPS4A (vacuolar protein sorting 4 homolog A): involved in, IEA

GO term: mitotic cytokinesis checkpoint signaling
A signaling process that contributes to a mitotic cell cycle checkpoint that detects a defect in cytokinesis and prevents further rounds of nuclear division until cytokinesis is completed.
Identifier: GO:0044878
Synonyms: mitotic cytokinesis checkpoint; signal transduction involved in mitotic cytokinesis checkpoint; signaling pathway involved in mitotic cytokinesis checkpoint; signalling cascade involved in mitotic cytokinesis checkpoint
Parent terms: is a mitotic cell cycle checkpoint signaling; is a negative regulation of G2/M transition of mitotic cell cycle
